microRNA set: TARS2
Species: Homo sapiens
Database: miEAA, NPInter mature

microRNAs (22):
hsa-miR-4252, hsa-miR-515-3p, hsa-miR-509-3p, hsa-miR-520d-3p, hsa-miR-17-3p, hsa-miR-1321, hsa-miR-920, hsa-miR-96-3p, hsa-miR-199b-3p, hsa-miR-524-3p, hsa-miR-183-3p, hsa-miR-136-3p, hsa-miR-23a-3p, hsa-miR-519e-3p, hsa-miR-509-3-5p, hsa-miR-2110, hsa-miR-199a-3p, hsa-miR-657, hsa-miR-195-3p, hsa-miR-1292-5p, hsa-miR-98-5p, hsa-miR-330-3p
